ZNF525 (zinc finger protein 525)
Homo sapiens, ChEA3 tissue library, prostate

Content: genes co-expressed with the factor in samples of this tissue

Co-expressed genes (300):
ZNF28, ZNF813, ZNF808, ZNF573, ZNF701, ZNF845, KIF27, TMEM161B, ZNF816, SCG3, ZNF254, TMF1, ZNF468, SEPTIN14P19, ZNF322, CREB1, ZC3H12B, ZNF550, ACVR2A, ZNF543, PKD2L2, TAOK1, ZNF799, ZNF675, SPOPL,
LINC00680, SUGT1, FAM91A1, ZNF321P, USP3, HSD3B1, IFT38, ZNF518A, BCORP1, SUZ12P1, NBPF1, ZNF44, APELA, ZNF761, ZNF43, RP11-255H23.2, ZFP30, ZNF100, CTD-2331H12.8, ZMYM4, ZNF773, ZNF611, SLCO5A1, ZNF702P, ZNF765,
POLK, CASP8AP2, ZNF141, SLC30A5, STX17, AC002429.5, RP11-84A14.6, ZNF480, RBM12B, RP11-368J21.3, ZNF320, CTTNBP2NL, ZNF267, VDAC1P8, ZNF260, SMIM8, LRRC8B, YTHDF3, DGKE, ZNF154, EIF2AK3, ZNF429, CTD-2245F17.3, ZNF568, KCNJ13,
UBXN8, ZNF614, SIGLEC14, PEX1, ZNF780B, F11, TMEM132B, ZNF441, FER1L5, WDR89, PARG, GPR65, DIAPH2, RLF, RCL1, FRG1HP, BMS1P2, ZNF718, ZNF549, HAPSTR1, ZNF256, TUNAR, DCP1A, ZNF616, ANKEF1,
CTD-3105H18.18, PARGP1, RP11-618P13.1, ZNF780A, LINC00674, ANOS2P, RP11-89K11.1, RPL23AP87, PDPK2P, ZNF708, CSNK1G1, SIGLEC11, LRRC37BP1, NKAPP1, LCORL, TTC21B, TRPM7, ARK2N, POLR1HASP, ZNF677, CCDC180, MYOM3, ZNF880, SLC71A3P, HSD17B13,
ZFP90, TRIP11, ORC2, TYW3, CCDC171, RP11-632K20.2, ZNF566, FBXL13, RP11-96L14.7, ZNF790, RP11-15H20.8, ZNF644, RP11-346M5.1, SCAMP1, CEP164P1, MAP3K1, ZNF137P, LRRC74BNL, GUCY2C, METTL6, SLC35A3, NSUN6, ZZZ3, HMGN2P15, RP11-755J8.1,
PUS7L, RP5-1063M23.3, ZNF544, ZNF490, RRN3P1, ZNF451, RGS9, LGALS17A, SCN9A, HYCC2, RP11-611O2.3, ZNF805, ZNF286B, SULT1C5P, ANKRD18CP, LASP1NB, SUGT1P2, ZNF529, RP11-55J15.2, CCPG1, ZNF136, CFAP47, PRIM2, ZNF615, ACSBG1,
ZNF430, GTF2IP7, CD99P1, CR848007.2, ZNF23, C10orf143, BMS1P4, BMS1P7, ANKRD62P1, RP11-477J21.2, KRABD4, GFOD3P, EAF1, ATP6AP1L, ZBTB45P1, RP11-815J4.6, CCDC200, EFCAB11, ZNF548, RP11-206L10.8, PDXDC2P, ZNF181, RAPGEF6, ALG10, LRRC37B,
ZNF17, RP4-809F18.1, ZNF564, AKR1C8, TRHDE, ZC3H6, WRN, RP11-407P15.1, SUGT1P3, ZNF197, HEATR4, RP11-330M2.4, IGSF5, RNY4P13, ZNF442, TMEM260, RP13-210D15.9, ZNF85, TPM3P9, PLGLB2, FOXD3, INSL6, SETMAR, AC092835.2, KLRA1P,
BPIFB9P, BMS1P3, CYP2G1P, CDH6, BMS1, GIGYF2, USP37, RP11-157L3.6, CLCP1, RP11-480I12.9, KRIT1, IDI2, LIN54, CTD-2666L21.1, ZNF721, NFATC3, ZNF512, GS1-114I9.3, DASS-23B5.1, GCSHP3, ANKFN1, ZNF717, AC004381.8, AC027682.1, TRGV1,
KLF17P2, RP11-605P22.1, AC016582.2, RP5-1059H15.1, PDXDC1, TPTEP1, SPAAR, PIK3C2A, TRGV5, CLDN34, GS1-124K5.8, RPL23AP51, AC005779.2, MCPH1, CLEC20A, SRSF12, RP11-98L5.5, PARP4P3, DNAJB14, ZNF124, RP11-403I13.4, ZNF253, AP005242.1, DEFB109B, UBR3,
PKD1L3, C3orf85, MOXD2P, RP1-37E16.12, RP11-73B2.6, RP11-467J12.4, TAF1, MTPAP, IMPA1P1, FGF10, RP5-937E21.8, REG3A, RP11-433C9.3, ALG10B, RP11-343C2.7, ZBTB32, RP11-536C10.20, CTD-2313N18.7, ALPI, XX-FW81066F1.2, PGA5, FDPSP7, AC025263.3, RP11-15B24.3, RP11-481L19.3
